Nephrosis
Homo sapiens, Harmonizome dataset DisGeNET Gene-Disease Associations

Link: https://www.disgenet.org/browser/0/1/0/C0541633
Set type: disease
Association: gene-disease associations curated from genetic association studies
Measurement: genetic association by data aggregation from genome-wide association and other genetic association studies

Genes (91):
ACE, ACTB, AFP, AGT, ALB, ANGPT1, ANGPT2, APLP1, APOA1, CCL1, CCL13, CCL7, CD2AP, CD36, CD59, CFH, CLDN1, CLDN7, COQ8B, CRB2, CST3, CTSL, CX3CL1, CX3CR1, CYP11A1,
CYP27B1, CYP2C19, CYP3A43, CYP3A5, DDIT3, DES, EDN1, EDNRA, EDNRB, EPO, F2, GATA3, GPC3, HAVCR1, HBEGF, HPSE, HSPG2, ICAM1, IL1B, INF2, ITGA3, ITGB2, LAMB2, LGALSL, LRP2,
MYOC, NDST1, NES, NPHP1, NPHS1, NPHS2, NPPA, NPPB, NSD3, OLFM1, PAX2, PDPN, PIK3CA, PIK3CB, PIK3CD, PIK3CG, PLCE1, PODXL, PTPRU, RABGEF1, RAC1, RAP1A, RAPGEF2, REN, SALL1,
SDC2, SGPL1, SIRPA, SOD1, SREBF2, STAR, STAT3, STAT5A, TERF2IP, TGFB1, TNFSF10, TREH, TRPC6, VEGFA, VIM, WT1
